Colony stimulating factors (CSF)
Homo sapiens, HGNC gene groups

Colony stimulating factors (CSFs) are a group of cytokines that play crucial roles in the development, survival, and function of myeloid cells. Originally identified for their ability to promote the growth and differentiation of hematopoietic progenitor cells in vitro, these factors have since been shown to have broader functions in regulating myeloid cell numbers and activities in both homeostatic and inflammatory conditions. References: PMID:23000011.

Identifier: HGNC group 3608
Parent terms: subgroup of Cytokines

Members (4):
- CSF1 (colony stimulating factor 1)
- IL3 (interleukin 3)
- CSF2 (colony stimulating factor 2)
- CSF3 (colony stimulating factor 3)
